Transcription factor: ZBTB2 (zinc finger and BTB domain containing 2)
Species: Homo sapiens
Database: ChEA3 tissue library, innate immunity
Content: genes co-expressed with the factor in samples of this tissue

Co-expressed genes (300):
KLHL15, PCF11, TPTE2, WASHC2C, WASHC2A, YTHDF3, FNDC7, ATF1, MRPS31P2, HNRNPCP1, TRIM75, CNTF, SNAPC1, MYH2, CREBRF, TNFRSF10D, STAG1, TUFT1, PTP4A2P1, SIRT1, GOLGA6A, LATS2, MRPS15P1, BAAT, ANKRD31,
RP11-35N6.6, ZBTB11, RPSAP44, GET4, DLX2, RP11-2C24.5, TRIM64EP, NAALAD2, SSXP10, TRIM64, PIWIL2, NUTM2F, C1orf116, IRS4, PP2D1, IL31, OOSP1, NPY1R, GAGE10, ATP6V1C1, GHC-602D8.2, GRIN2C, HSFY3P, SNX16, CDKL4,
HAO2, CTD-2666L21.1, SOST, WNT11, PPM1D, RPS15AP36, ANKRD26P1, NPIPB7, LIN52, BHLHA15, ZKSCAN8P2, PCDH19, SDE2, HMGB1P20, TIGD3, DNAJA1, MAGEB17, HSD11B2, SMG1P2, RRAGC, MYH1, GRTP1, SRD5A2, SLC25A52, HOXC13,
PYY, COX11P1, TPRX2, LGR5, AFF4, RPL23AP80, CYP2U1, RP11-104H15.12, POU1F1, SPTY2D1, UCP1, ATXN1L, CEP162, BEND3P3, INTS2, ZBTB40, TGM4, OVOL3, OVGP1, UVRAG, OIT3, SLC25A31, HSPH1, SENP3-EIF4A1, DNAJC27,
IKZF5, GPRC5C, ZNF207, TTC41P, TBCAP3, PHF8, HELQ, PLA2G12B, GOLGA6B, KRT18P17, OLFM5P, C2orf66, ATF4P4, RP11-11A9.1, AC010731.4, MAGEA6, TMPRSS9, SBDSP1, SLC25A20P1, OR6E1P, RP11-358N4.6, RP11-61N20.3, KRTAP5-1, RP11-849F2.7, POLR2A,
VN1R13P, AC073052.1, KRT8P11, GABRR2, TRAPPC8, SCML2, RP11-106M3.2, RNFT1P3, RP11-462D18.2, RP11-175I6.1, GLYR1, OPALIN, AC006486.9, TEKT1, SPDYA, CTB-134H23.2, AP000648.6, EP300, SAP130, NPIPB6, BEST2, GAST, MAP3K19, CTRB2, S100A14,
ELOVL4, GAL3ST1, RP11-287D1.3, ZBTB21, GARIN1A, RMND5A, DADB-110M10.7, XXBAC-BPG32J3.19, RP11-50D9.4, KDM2A, ZCCHC8, ZKSCAN8P1, THAP1, ZNF92, SON, PDPK1, NPIPB9, INO80, AC018804.6, LRRC66, NAA16, GUCY2C, RP11-589C21.2, OR5AU1, TOR1AIP1,
SNIP1, ZNF367, UBQLNL, SUPV3L1, DDX3X, ZMYM5, RNASEH1P1, THUMPD2, FBXO33, RPSAP52, CFAP53, DAMA-236L13.19, NXT2, ZNF721, IMPG1, KLHL24, FNIP1, RIOK3, VN1R67P, CPEB4, SBNO1, ZNF211, AC017104.4, LVRN, ETF1,
SCML1, CLDN2, MEX3C, YTHDF1, B3GNT4, CHM, MYSM1, ERAS, RP11-40H19.1, WAC, RSL1D1, CHKA, AQP10, C5orf34, TMED7-TICAM2, WBP11, EVPLL, LNP1, TXLNG, ATAD5, SRRT, PRPS1P2, DNA2, FBXL14, JPH1,
TAF3, KDM6A, ASXL2, ALX1, MTFR2, QTRT2, BTLA, TOGARAM1, RP11-313I2.7, PPP6R3, TRIM55, H2BC12L, ODF4, DNAJA1P6, GJC2, PKD1L3, GP5, USP32, PDZK1, KHDC4, USPL1, NOAZFP, PAXBP1, HSPA4, PLD6,
UBR1, MAFG, CFAP20, ESX1, ARF4, GDF9, GPR75-ASB3, AFTPH, POLG2, ATF4P3, NPAS4, RP11-407N17.3, ARF1, HAUS2, ZNF317, LARP4, AC125232.1, RP11-213G2.3, FHDC1, FABP12, FGF18, ANKHD1, METTL21C, MED1, CHD1,
AMPD1, ULBP1, MYH4, PASD1, GBF1, CIART, ALKAL1, PDXDC2P, CUL3, BTN1A1, BEND4, HSD3BP2, MYBL1, HMMR, ATF4, KRT18P21, SOCS5, ENTPD3, ADAM5, ASH1L, HRK, SEC24A, KANSL1, QRICH1, FOXJ1
